Oryx gazella: curated Gene Ontology annotations
Source: UniProt-GOA
Evidence codes: ISS sequence or structural similarity

mitochondrial inner membrane (cellular component, GO:0005743)
- MT-CYB (Cytochrome b): located in, ISS
